superficial stratum of m1AL
Mus musculus, Enrichr library Allen Brain Atlas

Set type: genes expressed above or below the brain average in a brain structure
Resource: http://www.brain-map.org/

Up-regulated or higher (301):
Calcrl Tirap Or51f2 Rwdd4a Aldh1a2 Vcam1 Loxl4 Spint4 Egfl8 Pax3 Vps18 Abca1 Tmprss11d Mad2l1 C1ORF185 Vsig2 Dpys KIAA1751 Cst8 Stil Tll1 Gk5 Rnase9 Cdc14b Eng
Tmem216 Dcaf6 Cdk1 Pfn4 Grpel2 Grtp1 Zbtb6 Pnma3 Lims2 Itgb7 Prpf4 Ybey Or1m1 Rnase12 Prdm6 ZNF35 Zfp580 Katna1 Mill2 Selenbp1 Ccdc158 Ell3 Mtnr1b Cd3d Sema3f
C3ORF67 Cd300a Irx4 Zfp36 Zpld1 Rpp40 Nup42 Ltbp4 Mgp LOC102723899 Irf7 Grp CSHL1 Trim68 St3gal6 Slc13a3 Txk Sypl2 Mms22l Atp2c1 Cnot6 Cd14 Bst1 C15ORF40 Tlr3
Itgb2 Ackr5 Vtn Gys2 Il1r1 Glyat Parp10 Boll Polq Prmt7 Amn Ctrc Nkain3 Adgrf4 Myocd Adam20 Kctd19 C11ORF94 Rhoh Nid2 Or13a1 Socs4 Phex Or52i2 Edn1
Parp12 C16ORF70 C5ORF46 Spic Angptl3 Mbtd1 Dynlt5 Tacc3 Rpe65 Iapp Nr1h4 Nfyc Apoc4 Barx1 Serpinb7 Art1 Or4d5 Spata21 Aqp8 Mmp10 Nrl Lcn2 Ggn Hdac10 Hp Commd1
Hes3 Pth2r Slc38a11 Caprin2 Fgf5 Acsm5 Thoc1 Cfl2 Myl9 Prkag3 Ccdc27 Srgap1 Lat Cd209b Eif3l Rhbdl2 Tmem240 Gjb6 Bche Tmem232 Zfp711 Il2ra Rnf135 Gbp6 Btc
Col1a1 CYP3A7 Fam180a UGT1A4 Plch1 Ube2l6 Gli2 Abca9 Eepd1 Il1rl1 Il12rb2 Sntg2 Ly6g6d Notch3 Arhgap30 Stoml3 Hephl1 Ikzf4 Phgdh Arsi Stk33 Ighmbp2 Rnaseh2b Dnaaf4 C1ORF52
Rab44 Vwf Slain2 Aldob Il24 Tnfrsf1a Micall2 Neu4 Slc30a1 Ywhaz Nid1 C1ORF194 Mad2l1bp Efna2 Ckmt2 Nemp2 Slc43a1 Styxl2 Hpgd Lipm Heph Tgfb1 Hipk4 C16ORF78 Dkk1
Gata6 Colec12 Ap1m2 Susd5 Gpr141 Slc6a12 Myo1f Fcrl1 Zfyve26 Zc3h7b Otop3 Ap1g2 Spint1 Gpc5 Hrh4 Serpinb13 Fcgrt Lrig3 Dpy19l4 Lyg1 Nt5c2 Sytl3 Pop7 Zkscan17 Dmrt3
Unc13c Prf1 Slc22a8 OR8H1 Slc16a3 Olfml3 Sh2d1a Higd1c Taar9 Tas2r142-ps5 Cdh19 Adamtsl1 Dclre1c Grn Mfng Arhgap28 Slc6a13 Fignl1 Ovca2 Triml1 Cop1 Abca12 Pign Cel Adcy10
Wdsub1 Gcm1 Ccr8 Sparc Bnc2 Nxnl2 Rfesd Wnt3a Myom1 Gask1b Efemp1 Nedd1 ZNF627 Zfp691 Ildr1 Tifa Col1a2 Gpr15 Pask Rps27l Nr2e3 Fam72a Sema3d Snx4 Foxd1
Slc6a20b Serpinh1 Pabpc4l Zfyve19 Nr1h3 Unc45b Ugt1a1 Dmrt1 Tmem64 Knl1 Magee2 Chsy1 Atr Nxt2 Nlrc5 C8ORF76 Lrrc19 Pdcd2l Abcc8 Clec10a Asb1 Ugt3a1 Dtna Il18r1 Bcas1

Down-regulated or lower (300):
Aaas, Aarsd1, Actbl2, Actl6a, Acvr1, Adamts6, Aknad1, Aldh1a3, Alkbh1, Alpk2, Ankrd39, Ankrd61, Aplf, Apobr, Apom, Ark2c, Arl6, Armcx5, Art4, Asb14, Atoh8, Auh, B3gat3, Babam2, Barx2,
Bbox1, Bbs5, Bckdk, Birc5, Brca2, Brip1, C10ORF128, C12ORF45, C12ORF65, C15ORF57, C16ORF86, C1ORF74, C22ORF23, Cables1, Capn3, Casc3, Ccdc122, Ccdc57, Ccdc97, Cdc14a, Cdca7, Cep295nl, Cep55, Cept1, Chrna2,
Cmpk1, Copz1, Cpne3, Creb3, Cryba4, Crybg2, Cspp1, Cxcl16, Cyb561d2, Cyp2u1, Cyth1, Dach2, Ddx18, Ddx21, Ddx47, Dedd2, Depdc7, Dlgap5, Dmbx1, Dnaaf5, Dnaja4, Dnajb4, Dnajb7, Dram1, Dusp9,
Ebi3, Ebpl, Eef1e1, Efhd2, Efna5, Eif2b4, Eif2s1, Eme1, Entpd5, Etfdh, Exoc7, Exosc4, Fabp3, Fam117a, Fam117b, Fam170a, Fam53c, Fam81b, Fastkd2, Fcna, Fhad1, Fkbp11, Fndc5, Fosl1, Fsd2,
Galnt2, Ghrh, Gimap4, Gins1, Gnb3, Gns, Golga5, Golgb1, Gpha2, Gpr6, Gucy1b1, H1f2, H2ac15, Hectd3, Hmbs, Hmgxb3, Hoxb1, Hoxb3, Hoxc6, Hsd17b10, Htt, Idua, Ift27, Ift81, Il36a,
Ipo5, Irf8, Itfg2, Junb, Katnal2, Kcnq5, Kctd20, Kif5c, Klhl15, Krt84, Krtcap2, Lcor, Lemd3, Lenep, Lgr5, Lin28b, Lin52, Lin7c, Lmf1, LOC100130301, Lpcat1, Lrrc8d, Lsm10, Lsm3, Ly6g6c,
Matcap1, Mcts1, Med10, Med18, Mettl9, Mgam, Mier2, Mier3, Mogs, Morn1, Mospd2, Mrpl9, Mrps23, Mrps25, Msh4, Msh5, Nagk, Ndufa7, Nit2, Nme2, Noxo1, Nrg4, Nsun6, Nt5dc1, Nucb2,
Obscn, Onecut1, Onecut2, OR1S1, Or4n5, Ostm1, Pak1ip1, Pcbd2, Pdcd6, Pex6, Pigf, Phb1, Plaat5, Plbd2, Plekha3, Plekhm1, Plscr4, Pnpo, Polr2a, Ppcdc, Ppp1r15b, Ppp1r2, Prap1, Prkab1, Prlhr,
Prok2, Prpf18, Prss50, Psma5, Psmd13, Ptgs2, Purg, Qtgal, Rab4b, Rala, Ralb, Rapsn, Rbbp9, Rc3h1, Rd3, Retreg1, Rida, Riiad1, Riox2, Ripk3, Rnf38, Rpl30, Rpl35, Rrp12, Scn7a,
Sirt4, Slc10a1, Slc17a2, Slc22a16, Slc25a31, Slc33a1, Slc5a9, Slc61a1, Slc6a15, Slc7a5, Smu1, Snapc2, Snrpb2, Snx13, Snx31, Specc1l, Spmap2, Srd5a3, Srl, Srr, Ssu72, Stard3nl, Stk3, Sult1c2, Synj2bp,
Syt5, Tada2b, Taf6, TAS2R41, Tbc1d10c, Tcp11l1, Thada, Thnsl2, Thsd1, Tigd3, Tlx2, Tm7sf2, Tmc4, Tmco6, Tmed3, Tmem117, Tmem121, Tmem186, Tmem209, TNFRSF10A, Tonsl, Top3a, Tor2a, Trim24, Trim27,
Trim39, Trub1, Ttc27, Ube2q2, Ubxn6, Uck1, Uso1, Usp47, Utp14a, Utp25, Veph1, Vhl, Wdpcp, Wdr74, Wnt8a, Xirp2, Xkr5, Yars2, Ythdc1, Zfp146, Zfp628, Zfp879, Zmym2, ZNF208, ZNF3
